# Bone Marrow-L2-CD4 Memory

Organism: Homo sapiens
Source: Enrichr library Azimuth 2023
Set type: marker genes of a cell type
Resource: https://azimuth.hubmapconsortium.org/

Genes (9):
AP3M2, AQP3, BCL11B, CAMK4, FLT3LG, IL7R, LEF1, RCAN3, TRAT1
